# 2',3'-cyclic-nucleotide 3'-phosphodiesterase activity

Organism: Pseudomonas aeruginosa PAO1
Source: Gene Ontology annotations
Aspect: molecular function
Evidence codes: IBA biological aspect of ancestor; IEA electronic annotation

Catalysis of the reaction: nucleoside 2',3'-cyclic phosphate + H2O = nucleoside 2'-phosphate.

Genes annotated directly (1):
- ligT (2'-5' RNA ligase): enables, IEA; IBA

Identifier: GO:0004113
Synonyms: 2',3'-cyclic nucleotide 3'-phosphodiesterase activity
Parent terms: is a cyclic-nucleotide phosphodiesterase activity
